Organism: Homo sapiens
Source: DSigDB
Evidence: text mining of abstracts

Genes named with it (130):
- ABCA1 (ATP binding cassette subfamily A member 1): PMID 24436418, 22865777, 20443213, 23494712, 22377775, 22028470
- HERC2 (HECT and RLD domain containing E3 ubiquitin protein ligase 2): PMID 24647029, 20138251, 24604198, 23851016, 23886729, 24052497
- BDNF-AS (BDNF antisense RNA): PMID 22176219, 19948188, 20025063, 24042036, 24083053, 23419863
- CYP2C8 (cytochrome P450 family 2 subfamily C member 8): PMID 21165655, 21165655, 24187567, 24187567, 21094057, 21094057
- NFKB2 (nuclear factor kappa B subunit 2): PMID 21797846, 22339724, 24238269, 20337886, 20337886, 20110693
- IFNG (interferon gamma): PMID 22118697, 23562491, 20146261, 22632269, 23787765
- SLC25A16 (solute carrier family 25 member 16): PMID 21795799, 22527751, 21214191, 24928538, 22539312
- NONO (non-POU domain containing octamer binding): PMID 20947763, 21933296, 23580606, 23316199, 24595807, 23717478
- KRIT1 (KRIT1 ankyrin repeat containing): PMID 23947014, 22329831, 20377677, 20938172, 21931513, 21258134
- APRT (adenine phosphoribosyltransferase): PMID 23639682, 20979393, 21932810, 21680840, 20684532, 21932081
- PC (pyruvate carboxylase): PMID 21426897, 21820830, 23748856, 21957995, 22985389
- VEGFA (vascular endothelial growth factor A): PMID 22571655, 23952606, 21952513, 20172683, 23683381, 21563174
- ABCG8 (ATP binding cassette subfamily G member 8): PMID 22829162, 20210363, 20210363, 23401258, 19846887, 19846887
- IL1B (interleukin 1 beta): PMID 22540145, 20686009, 20686009, 20970612, 23786870, 20201036
- ISYNA1 (inositol-3-phosphate synthase 1): PMID 20627336, 24953164, 24918615, 23683381, 21976268, 23244702
- MMP9 (matrix metallopeptidase 9): PMID 23489770, 23017058, 24098539, 21912660, 21896846, 23384547
- LDHA (lactate dehydrogenase A): PMID 24956382, 23103707, 22387747, 23759027, 23759027, 20169580
- RNASEH2A (ribonuclease H2 subunit A): PMID 20578144, 23404811, 23851016, 23911882, 24495472, 21216846
- CBL (Cbl proto-oncogene): PMID 24968852, 22193206, 22205965, 23259837, 23254392
- TSC1 (TSC complex subunit 1): PMID 21224467, 21127244, 20937698, 23954931, 20415579, 21692241
- ABCG2 (ATP binding cassette subfamily G member 2 (JR blood group)): PMID 22925688, 21884202, 24780473, 24107928, 23415901, 22360504
- PRDX2 (peroxiredoxin 2): PMID 22114745, 21718948, 21223291, 21275999, 22899721, 21355886
- MCL1 (MCL1 apoptosis regulator, BCL2 family member): PMID 23364516, 23640461, 21498699, 24096094, 23633928, 21483442
- IL18 (interleukin 18): PMID 23580606, 23316199, 23098670, 21983073, 23562491, 23609011
- REG3A (regenerating family member 3 alpha): PMID 24749746, 23639682, 22139626, 20620196, 20661219, 20814078
- CD4 (CD4 molecule): PMID 21839223, 21911125, 22374112, 22554357, 23053591, 23195011
- INS (insulin): PMID 20806839, 22452783, 23940597, 23807917, 24134160, 22586589
- IL10 (interleukin 10): PMID 21145936, 21430704, 24072458, 23968122, 23968122, 23890724
- GJA1 (gap junction protein alpha 1): PMID 22275219, 21265827, 22173326, 21602884, 21602884, 22843620
- SETD2 (SET domain containing 2, histone lysine methyltransferase): PMID 22339724, 22571590, 23760768, 21563174, 23624237, 24787293
- SCN5A (sodium voltage-gated channel alpha subunit 5): PMID 22265000, 21683351, 23065026, 24559721, 20035575
- MUC7 (mucin 7, secreted): PMID 21679488, 21247408, 21560836, 23098551, 22587784, 20228013
- ABCC2 (ATP binding cassette subfamily C member 2): PMID 22360504, 20578149, 24855353, 21932399, 20584751, 24607436
- PHETA1 (PH domain containing endocytic trafficking adaptor 1): PMID 20877885, 24755593, 24440085, 23404993, 23460280
- SLC25A20 (solute carrier family 25 member 20): PMID 21326373, 20647426, 24945532, 23140059, 20237587, 19800075
- MPO (myeloperoxidase): PMID 23446562, 22832507, 20172683, 20132957, 21911115, 21327706
- PPARG (peroxisome proliferator activated receptor gamma): PMID 22964268, 22246294, 20415579, 23384547, 22043992, 23254392
- HFM1 (helicase for meiosis 1): PMID 22870946, 23221632, 20484375, 20211839, 20708016, 21940894
- DDR2 (discoidin domain receptor tyrosine kinase 2): PMID 21712825, 23206420, 21196229, 22387747, 24711968, 20935666
- TYRP1 (tyrosinase related protein 1): PMID 20230457, 22371403, 22371403, 23890724, 23890724, 23142515
- PANX1 (pannexin 1): PMID 22458943, 25056878, 24949845, 21859844, 20660288, 20876360
- OPTN (optineurin): PMID 24668739, 22865777, 23712361, 23054076, 22582012, 22183775
- EEF2K (eukaryotic elongation factor 2 kinase): PMID 22329831, 22329831, 24078616, 24078616, 22669843, 22669843
- MTG1 (mitochondrial ribosome associated GTPase 1): PMID 22005829, 23803470, 22626828, 21506284, 21187336, 22872095
- MTOR (mechanistic target of rapamycin kinase): PMID 23670253, 22452783, 22374136, 21170086, 24341996, 20371977
- VIP (vasoactive intestinal peptide): PMID 24307520, 24095113, 22982819, 21571312, 19674117
- POLD4 (DNA polymerase delta 4, accessory subunit): PMID 21979577, 22057273, 23261211, 20686009, 21796149, 20562007
- HMGB1 (high mobility group box 1): PMID 24896628, 23318458, 23985697, 20819940, 22396017
- MT-CYB (mitochondrially encoded cytochrome b): PMID 20106908, 19624257, 23220121, 23645088, 24931671, 23170061
- KCNJ8 (potassium inwardly rectifying channel subfamily J member 8): PMID 22466787, 21723845, 24367007, 22056721, 22056721, 21683406
- JAK2 (Janus kinase 2): PMID 22583424, 23863170, 21854543, 23838182, 23838182
- EGFR (epidermal growth factor receptor): PMID 20141221, 21469767, 22200182, 22659964, 20299508, 22043992
- SLC7A1 (solute carrier family 7 member 1): PMID 21989959, 20172683, 22917975, 19740606, 23258766, 20411357
- GFAP (glial fibrillary acidic protein): PMID 22771960, 23991747, 21046813, 21345997, 22035587, 23792284
- EGF (epidermal growth factor): PMID 19172344, 22222202, 21820723, 21305630, 20708703, 23913940
- ROS1 (ROS proto-oncogene 1, receptor tyrosine kinase): PMID 23044430, 23519896, 22858589, 24896240, 24297096, 20415579
- ROCK1 (Rho associated coiled-coil containing protein kinase 1): PMID 21684291, 23542712, 23562876, 20337886, 23671036, 23739550
- PTEN (phosphatase and tensin homolog): PMID 22992974, 23954931, 24451147, 23688533, 23838182
- PPT1 (palmitoyl-protein thioesterase 1): PMID 20651096, 24095113, 20521376, 23674110, 23674110, 20736509
- NDUFA5 (NADH:ubiquinone oxidoreductase subunit A5): PMID 23527579, 21456871, 21381789, 21530918, 23795833, 20106908
- VIM (vimentin): PMID 20669662, 21345997, 24329947, 23071731, 21920731, 20464042
- IDE (insulin degrading enzyme): PMID 22048123, 24148298, 24824809, 23186353, 23186353
- HPD (4-hydroxyphenylpyruvate dioxygenase): PMID 23859348, 23128392, 24049047, 21040791, 20564198, 21854543
- AGT (angiotensinogen): PMID 23594827, 22302028, 23224888, 23192311, 24797374
- TRAPPC9 (trafficking protein particle complex subunit 9): PMID 24176506, 20102424, 21046813, 22339724, 24968852, 23625833
- SCARNA5 (small Cajal body-specific RNA 5): PMID 24050935, 20829050, 22691542, 21818572, 21855134
- ALB (albumin): PMID 21623694, 23289636, 23216638, 24142637, 24142637
- MTR (5-methyltetrahydrofolate-homocysteine methyltransferase): PMID 19783848, 23712361, 20153159, 21310467, 23231745
- VDAC1 (voltage dependent anion channel 1): PMID 23057315, 24272356, 23179252, 23179252, 22858589, 22858589
- SCD (stearoyl-CoA desaturase): PMID 24727412, 22932139, 24742208, 22871406, 20595235, 23071731
- PTK2B (protein tyrosine kinase 2 beta): PMID 21859844, 24817345, 24817345, 20138251, 20946888, 22686283
- GPX1 (glutathione peroxidase 1): PMID 22490579, 22705290, 20947850, 24886177, 24588139, 20411357
- GINS1 (GINS complex subunit 1): PMID 24130894, 23393225, 22207896, 20595235, 21258134, 21304897
- EDN1 (endothelin 1): PMID 24323302, 20101000, 20101000, 22335188, 22335188, 22947433
- KNG1 (kininogen 1): PMID 19945120, 22223453, 24733593, 23224888, 20135098, 20230457
- DECR1 (2,4-dienoyl-CoA reductase 1): PMID 21256621, 21692241, 22430089, 25014259, 24652103, 22068704
- VTRNA1-1 (vault RNA 1-1): PMID 24158445, 23029112, 23353045, 20230457, 20230457, 24312267
- XDH (xanthine dehydrogenase): PMID 21795957, 22361399, 23906480, 21584861, 23064877, 21897351
- IRF6 (interferon regulatory factor 6): PMID 24814648, 23382974, 24851118, 22728096, 22108548, 23520057
- TNF (tumor necrosis factor): PMID 20174715, 22865777, 23272249, 24357103, 24040765, 19874568
- BCL2 (BCL2 apoptosis regulator): PMID 23876057, 23640461, 24469643, 23258306, 20937698, 24096094
- SLC25A1 (solute carrier family 25 member 1): PMID 23510692, 23803470, 22626828, 21506284, 22872095
- HSPB3 (heat shock protein family B (small) member 3): PMID 21933296, 24595807, 23609011, 23786870, 24472059, 22415665
- PDSS2 (decaprenyl diphosphate synthase subunit 2): PMID 24103571, 23128392, 23128392, 21145355, 23633928, 24671027
- F9 (coagulation factor IX): PMID 22451893, 22823159, 21217488, 24658027, 23478234, 22874656
- P2RY2 (purinergic receptor P2Y2): PMID 20346406, 21683405, 22143354, 21586368, 21303345, 20671113
- ATP1B1 (ATPase Na+/K+ transporting subunit beta 1): PMID 21384180, 23369889, 22465022, 23707955, 23549043, 22231706
- TFAM (transcription factor A, mitochondrial): PMID 22171698, 22171698, 24824241, 24824241, 25076854, 24671632
- ADCY8 (adenylate cyclase 8): PMID 23647342, 24603887, 20604715, 22371403, 22852066
- TP53 (tumor protein p53): PMID 24469643, 22155720, 21692052, 20415579, 21767629, 23478234
- PFKM (phosphofructokinase, muscle): PMID 21147773, 24444856, 24444856, 21258134, 21258134
- MFN2 (mitofusin 2): PMID 20817187, 20817187, 21145355, 24671027, 24486445
- IL6 (interleukin 6): PMID 22183775, 20627336, 24026137, 21979577, 22890256, 21911115
- ENTPD1 (ectonucleoside triphosphate diphosphohydrolase 1): PMID 24749746, 20620196, 20661219, 21430704, 22645477, 23474584
- P2RY4 (pyrimidinergic receptor P2Y4): PMID 20604978, 22993317, 23259837, 24310605, 23917247
- ADK (adenosine kinase): PMID 21261390, 20163968, 20028345, 22416759, 22948143, 23341497
- ACOX2 (acyl-CoA oxidase 2): PMID 22190855, 25095997, 21233339, 22930317, 20007545, 21839658
- POTEF (POTE ankyrin domain family member F): PMID 22565821, 24630102, 20559861, 23586721, 24113811, 23960071
- GCK (glucokinase): PMID 20185993, 23272249, 20877885, 21438613, 21849152, 22444499
- AURKB (aurora kinase B): PMID 23754939, 22068706, 22068706, 22571662, 22571662, 19942586
- NGF (nerve growth factor): PMID 21570183, 24083053, 23353045, 20230457, 24948063
- CYCS (cytochrome c, somatic): PMID 23578477, 22490579, 23258306, 20848084, 20650322, 23899510
- CASP3 (caspase 3): PMID 21456871, 23519896, 23103707, 23103707, 21561312, 24469643
- HK1 (hexokinase 1): PMID 22882183, 22018957, 21424281, 22009606, 20847263, 23886729
- MMP1 (matrix metallopeptidase 1): PMID 23763354, 23763354, 20411357, 21912660, 23941770
- ACE (angiotensin I converting enzyme): PMID 23975725, 21645332, 21094500, 23857120, 24797374
- SOD1 (superoxide dismutase 1): PMID 21120858, 20084016, 20541840, 21520319, 21256621, 21145355
- RHO (rhodopsin): PMID 23262079, 23891817, 21952513, 23319062, 23620430, 20071682
- SMARCA5 (SNF2 related chromatin remodeling ATPase 5): PMID 22194014, 22194014, 23691993, 21505078, 22123419, 22853929
- DHDDS (dehydrodolichyl diphosphate synthase subunit): PMID 23055315, 23597782, 23303324, 20650322, 21378254, 20490713
- HBB (hemoglobin subunit beta): PMID 22980510, 23376575, 20003060, 20561300, 24312316, 24069001
- IGKV2D-29 (immunoglobulin kappa variable 2D-29): PMID 23474584, 23678003, 23269209, 23941770, 24310605
- ABCC3 (ATP binding cassette subfamily C member 3): PMID 20615085, 22360504, 21571281, 20578149, 21932399, 23480753
- ATP8A2 (ATPase phospholipid transporting 8A2): PMID 21817054, 23592845, 21499676, 23472854, 23591645, 23452183
- CDT1 (chromatin licensing and DNA replication factor 1): PMID 21269449, 20615085, 21884202, 21884202, 21718948, 23494712
- WDTC1 (WD and tetratricopeptide repeats 1): PMID 21773929, 21076465, 23582030, 23639682, 21780438, 22914992
- CYREN (cell cycle regulator of NHEJ): PMID 20692395, 21834000, 21469192, 21903963, 20686484, 24677605
- ABCC10 (ATP binding cassette subfamily C member 10): PMID 20421370, 22508846, 21078867, 20564721, 20142516, 22948143
- ENO1 (enolase 1): PMID 23281212, 23897158, 20464042, 24142637, 24142637
- HSPA4 (heat shock protein family A (Hsp70) member 4): PMID 22661209, 23430704, 24357103, 23281212, 24605246, 24395566
- CASP1 (caspase 1): PMID 23710297, 23580606, 21921832, 24235127, 23098670, 21709053
- PGP (phosphoglycolate phosphatase): PMID 23853492, 20650322, 22905813, 24107594, 24115625, 21856646
- MAPK3 (mitogen-activated protein kinase 3): PMID 21494553, 22028470, 22028470, 21853082, 20562007, 23860688
- KCNJ11 (potassium inwardly rectifying channel subfamily J member 11): PMID 24572763, 20352196, 20876358, 20876358, 19625231, 22466787
- ABCB11 (ATP binding cassette subfamily B member 11): PMID 22161577, 23446990, 23446990, 24607436, 23480753
- PLXNA3 (plexin A3): PMID 22694258, 23910018, 21586581, 20591683, 19969333
- TLR4 (toll like receptor 4): PMID 24290165, 23813862, 23098670, 24072458, 20682589, 20201036
- IMMT (inner membrane mitochondrial protein): PMID 20867140, 21922589, 22465022, 24292938, 23848645, 22548707
- RYR1 (ryanodine receptor 1): PMID 21320437, 21320437, 21326373, 22851674, 22851674, 21421556
- HMOX1 (heme oxygenase 1): PMID 22469252, 19536046, 19536046, 21976268, 22686283, 21472898

Compound: Adenosine triphosphate
